Organism: Drosophila melanogaster
Source: Gene Ontology annotations
Aspect: biological process
Evidence codes: IBA biological aspect of ancestor

Genes annotated directly (1):
- Fmr1 (Fragile X messenger ribonucleoprotein 1): involved in, IBA

GO term: positive regulation of long-term neuronal synaptic plasticity
A process that increases long-term neuronal synaptic plasticity, the ability of neuronal synapses to change long-term as circumstances require. Long-term neuronal synaptic plasticity generally involves increase or decrease in actual synapse numbers.
Identifier: GO:0048170
Synonyms: up regulation of long-term neuronal synaptic plasticity; up-regulation of long-term neuronal synaptic plasticity; upregulation of long-term neuronal synaptic plasticity
Parent terms: is a regulation of long-term neuronal synaptic plasticity; is a positive regulation of neurogenesis
